# GO0050900 leukocyte migration

Organism: Homo sapiens
Source: miEAA, miRWalk GO mature

microRNAs (127):
- hsa-let-7a-5p
- hsa-let-7b-5p
- hsa-let-7c-5p
- hsa-let-7e-5p
- hsa-let-7g-5p
- hsa-miR-1-3p
- hsa-miR-100-5p
- hsa-miR-103a-3p
- hsa-miR-106a-5p
- hsa-miR-106b-5p
- hsa-miR-10a-5p
- hsa-miR-122-5p
- hsa-miR-1226-3p
- hsa-miR-1229-3p
- hsa-miR-124-3p
- hsa-miR-1256
- hsa-miR-125a-5p
- hsa-miR-125b-5p
- hsa-miR-126-3p
- hsa-miR-1260b
- hsa-miR-128-3p
- hsa-miR-1296-5p
- hsa-miR-1307-3p
- hsa-miR-130b-5p
- hsa-miR-133a-3p
- hsa-miR-141-3p
- hsa-miR-142-3p
- hsa-miR-143-3p
- hsa-miR-145-5p
- hsa-miR-146a-5p
- hsa-miR-148b-3p
- hsa-miR-149-5p
- hsa-miR-155-5p
- hsa-miR-15b-5p
- hsa-miR-16-5p
- hsa-miR-17-3p
- hsa-miR-17-5p
- hsa-miR-181a-5p
- hsa-miR-181c-5p
- hsa-miR-181d-5p
- hsa-miR-183-5p
- hsa-miR-186-5p
- hsa-miR-18a-3p
- hsa-miR-18a-5p
- hsa-miR-1914-3p
- hsa-miR-192-5p
- hsa-miR-193b-3p
- hsa-miR-196a-5p
- hsa-miR-197-3p
- hsa-miR-199a-5p
- hsa-miR-200a-3p
- hsa-miR-200b-3p
- hsa-miR-200c-3p
- hsa-miR-204-5p
- hsa-miR-205-5p
- hsa-miR-20a-5p
- hsa-miR-21-5p
- hsa-miR-215-5p
- hsa-miR-217-5p
- hsa-miR-218-5p
- hsa-miR-221-3p
- hsa-miR-222-3p
- hsa-miR-23a-3p
- hsa-miR-23b-3p
- hsa-miR-24-3p
- hsa-miR-25-3p
- hsa-miR-26a-5p
- hsa-miR-26b-5p
- hsa-miR-296-3p
- hsa-miR-29a-3p
- hsa-miR-29b-3p
- hsa-miR-29c-3p
- hsa-miR-30a-3p
- hsa-miR-30a-5p
- hsa-miR-30b-5p
- hsa-miR-30c-1-3p
- hsa-miR-30c-5p
- hsa-mir-31
- hsa-miR-31-3p
- hsa-miR-31-5p
- hsa-miR-32-5p
- hsa-miR-3200-3p
- hsa-miR-320a-3p
- hsa-miR-320b
- hsa-miR-324-3p
- hsa-miR-324-5p
- hsa-miR-328-3p
- hsa-miR-331-3p
- hsa-miR-335-5p
- hsa-miR-33a-5p
- hsa-miR-340-5p
- hsa-miR-342-3p
- hsa-miR-342-5p
- hsa-miR-34a-5p
- hsa-miR-34b-5p
- hsa-miR-34c-5p
- hsa-miR-361-5p
- hsa-miR-375-3p
- hsa-miR-376a-3p
- hsa-miR-376a-5p
- hsa-miR-378a-3p
- hsa-miR-423-5p
- hsa-miR-429
- hsa-miR-433-3p
- hsa-miR-455-3p
- hsa-miR-484
- hsa-miR-489-3p
- hsa-miR-505-3p
- hsa-miR-519a-3p
- hsa-miR-584-5p
- hsa-miR-615-3p
- hsa-miR-622
- hsa-miR-626
- hsa-miR-671-5p
- hsa-miR-7-5p
- hsa-miR-744-3p
- hsa-miR-760
- hsa-miR-769-5p
- hsa-miR-877-3p
- hsa-miR-9-3p
- hsa-miR-9-5p
- hsa-miR-92a-3p
- hsa-miR-92b-3p
- hsa-miR-93-3p
- hsa-miR-93-5p
- hsa-miR-96-5p
- hsa-miR-98-5p
